# excretory canal

Organism: Caenorhabditis elegans
Source: WormBase anatomy annotations

Four processes  (canals) of the excretory canal cell each contain a central collecting lumen which feeds to a central lumenal canal in the cell body;  the central canal forms a specialized membrane to release fluids into the excretory duct.  These five canals form a continuous H-shaped channel which extends almost the full length of the body, generally in contact with the lateral hypodermis and the pseudocoelom.

Genes expressed here (93):
- aak-2 (5'-AMP-activated protein kinase catalytic subunit alpha-2): WBPaper00031692; WBPaper00041788
- act-5 (Actin): WBPaper00025171 | enriched, WBPaper00065841
- akt-1 (Serine/threonine-protein kinase akt-1): WBPaper00003173
- akt-2 (Serine/threonine-protein kinase akt-2): WBPaper00003173
- aqp-8 (Aquaporin-9): WBPaper00041981 | partial, WBPaper00051418
- C14A4.12 (Phosphatidylinositol-glycan biosynthesis class W protein): partial, WBPaper00005281
- ccm-3 (Programmed cell death protein 10 homolog): WBPaper00046519
- ceh-6 (Homeobox protein ceh-6): WBPaper00004617 | enriched, WBPaper00065841
- cft-1 (Cystic Fibrosis Transmembrane conductance regulator homolog): WBPaper00028961 | enriched, WBPaper00065841
- cgt-1 (Ceramide glucosyltransferase 1): WBPaper00032934; WBPaper00038174
- crb-3 (Syndecan): WBPaper00046449
- crml-1 (CARMIL pleckstrin homology domain-containing protein): WBPaper00032941; WBPaper00038444
- daf-6 (SSD domain-containing protein): WBPaper00025237; WBPaper00033037
- dex-1 (Dendrite extension defective protein 1): WBPaper00055692
- dgk-1 (Diacylglycerol kinase): WBPaper00003697
- djr-1.2 (Glutathione-independent glyoxalase DJR-1.2): WBPaper00041086
- drr-2 (RRM domain-containing protein): WBPaper00036246
- egl-26 (Egg-laying defective protein 26): WBPaper00005103
- erm-1 (Moesin/ezrin/radixin homolog 1): WBPaper00059887
- exc-1 (IRG-type G domain-containing protein): WBPaper00049851; WBPaper00060140 | enriched, WBPaper00065841
- exc-4 (Chloride intracellular channel exc-4): WBPaper00027655
- exc-7 (RRM domain-containing protein): WBPaper00058767
- exc-9 (Cysteine-rich protein 1): WBPaper00031650; WBPaper00060140
- fahd-1 (Oxaloacetate tautomerase fahd-1, mitochondrial): WBPaper00048422
- far-7 (Fatty Acid/Retinol binding protein): WBPaper00035306
- fln-2 (Calponin-homology (CH) domain-containing protein;Filamin-A;ZM domain-containing protein): WBPaper00064078
- gcy-20 (Receptor-type guanylate cyclase gcy-20): WBPaper00027174
- glt-7 (Amino acid transporter): WBPaper00030901 | enriched, WBPaper00065841
- gsr-1 (Glutathione reductase, mitochondrial): WBPaper00049591
- gtl-2 (LSDAT_euk domain-containing protein): WBPaper00031896 | enriched, WBPaper00065841
- hgrs-1 (Hepatocyte growth factor-regulated tyrosine kinase substrate): WBPaper00026641
- hmit-1.2 (Proton myo-inositol cotransporter hmit-1.2): WBPaper00038529 | enriched, WBPaper00065841
- hsp-16.21 (SHSP domain-containing protein): WBPaper00005740
- ifa-4 (Intermediate filament protein ifa-4): WBPaper00054672 | enriched, WBPaper00065841
- ifb-1 (Intermediate filament protein ifb-1): WBPaper00046518; WBPaper00056953 | enriched, WBPaper00065841
- ifc-2 (IF rod domain-containing protein;Intermediate Filament, C;Intermediate filament protein ifc-2): WBPaper00054672; WBPaper00056896; WBPaper00059330 | enriched, WBPaper00065841
- ife-2 (Eukaryotic translation initiation factor 4E-2): WBPaper00029088
- klo-1 (Glycoside hydrolase family 1 protein): WBPaper00037943 | enriched, WBPaper00065841
- lam-3 (Laminin subunit alpha lam-3): WBPaper00006014
- lea-1 (Plant Late Embryo Abundant (LEA) related): WBPaper00062379
- lim-8 (PDZ domain-containing protein): WBPaper00030924
- lim-9 (LIM domain protein;LIM zinc-binding domain-containing protein;Protein espinas): WBPaper00030924
- lin-3 (EGF-like domain-containing protein;Protein lin-3): WBPaper00039902
- lnkn-1 (Protein linkin): WBPaper00046064
- mca-1 (Plasma membrane calcium-transporting ATPase mca-1): WBPaper00029172 | enriched, WBPaper00065841
- mdt-28 (Coiled-coil domain-containing protein mdt-28): WBPaper00051354
- mir-241 (ncRNA): WBPaper00026781
- mir-34 (ncRNA): WBPaper00050488
- mir-58.1 (pre-microRNA mir-58.1): WBPaper00036050
- nab-1 (Neurabin-1): WBPaper00028874
- ncr-1 (NPC intracellular cholesterol transporter 1 homolog 1): WBPaper00024550
- nhr-67 (Nuclear hormone receptor family member nhr-67): WBPaper00035106
- npr-1 (Neuropeptide receptor npr-1): uncertain, WBPaper00005512
- nra-2 (Nicalin): WBPaper00034730
- nrfl-1 (Na(+)/H(+) exchange regulatory cofactor-like protein nrfl-1): WBPaper00041455
- pacs-1 (Phosphofurin acidic cluster sorting protein 2): WBPaper00026667
- paqr-1 (Adiponectin receptor protein 1;Progestin and adipoQ receptor-like protein 1): WBPaper00039827
- pgp-3 (Multidrug resistance protein pgp-3): WBPaper00028961 | enriched, WBPaper00065841
- pgp-4 (P-GlycoProtein related): WBPaper00028961
- phb-1 (Mitochondrial prohibitin complex protein 1): WBPaper00035277
- phb-2 (Mitochondrial prohibitin complex protein 2): WBPaper00035277
- plr-1 (putative E3 ubiquitin-protein ligase plr-1): WBPaper00044679
- R12C12.6 (TMEM9 protein;Transmembrane protein 9): WBPaper00005281
- ral-1 (small monomeric GTPase): WBPaper00038000; WBPaper00045599
- rdy-2 (MARVEL domain-containing protein): WBPaper00028924 | enriched, WBPaper00065841
- rfip-1 (FIP-RBD domain-containing protein): WBPaper00048760
- ric-19 (Resistance to inhibitors of cholinesterase protein 19): WBPaper00004371
- rsd-3 (ENTH domain-containing protein): WBPaper00049720
- sca-1 (Calcium-transporting ATPase): WBPaper00004979
- sek-1 (Dual specificity mitogen-activated protein kinase kinase sek-1): WBPaper00005102
- sid-3 (Tyrosine-protein kinase sid-3): WBPaper00041467
- slc-9B.1 (Cation/H+ exchanger transmembrane domain-containing protein): WBPaper00005281 | enriched, WBPaper00065841
- sma-1 (Spectrin beta chain): WBPaper00040002 | enriched, WBPaper00065841
- smp-1 (Sema domain-containing protein;Semaphorin-1A): WBPaper00005258
- snap-29 (Soluble NSF attachment protein 29): WBPaper00038394
- snf-3 (Sodium- and chloride-dependent betaine transporter): WBPaper00044443
- sphk-1 (Sphingosine kinase 1): WBPaper00041824
- spon-1 (Spondin-1): WBPaper00032007
- strd-1 (STE20-related kinase adapter protein strd-1): WBPaper00035545
- sulp-5 (STAS domain-containing protein): WBPaper00025075
- svh-2 (Tyrosine-protein kinase receptor svh-2): WBPaper00040839
- tat-2 (Phospholipid-transporting ATPase): WBPaper00040902
- unc-2 (Voltage-dependent calcium channel type A subunit alpha-1): WBPaper00045536
- unc-23 (BAG domain-containing protein): WBPaper00045536
- unc-5 (Netrin receptor unc-5): WBPaper00005582
- unc-53 (Adapter protein unc-53;Calponin-homology (CH) domain-containing protein): WBPaper00032514
- unc-73 (CRAL-TRIO domain-containing protein;DH domain-containing protein;Rho guanine nucleotide exchange factor 26;Triple functional domain protein): WBPaper00026785
- unc-80 (Protein unc-80): WBPaper00031000
- vha-19 (V-type proton ATPase subunit S1): WBPaper00041266
- vha-5 (V-type proton ATPase 116 kDa subunit a 2): WBPaper00004601; WBPaper00028924 | enriched, WBPaper00065841
- wts-1 (Serine/threonine-protein kinase WARTS homolog): WBPaper00034726
- Y18D10A.23 (Amino acid transporter transmembrane domain-containing protein): WBPaper00005281 | enriched, WBPaper00065841
- ZK795.3 (Brix domain-containing protein ZK795.3): WBPaper00025169

Genes expressed here: WBPaper00045599 (6):
par-3, par-6, sec-10, sec-15, sec-5, sec-8

Genes expressed here: enriched, WBPaper00065841 (182):
K09C8.8, R09H10.7, acp-1, glct-6, Y39B6A.27, T22F3.8, hprt-1, K01A6.4, irg-8, AC3.5, nas-31, K02B7.3, T16H12.9, abts-2, haao-1, best-24, dlhd-1, svct-1, Y39B6A.29, F23A7.4, B0285.6, W01B6.3, H06H21.8, mrp-8, C47E12.9,
best-3, ZK795.6, T19D12.9, F19F10.3, R09H10.1, Y39H10B.2, glt-3, pgp-11, alh-5, C51E3.6, C18D4.12, Y48A6B.8, C27A7.3, vha-3, tba-6, best-4, linc-69, exc-12, mlc-6, Y26E6A.3, vha-8, dct-11, moc-5, C18E9.9, B0507.9,
T16G1.7, gda-1, H01G02.1, glt-6, ttr-20, pmp-2, glt-5, best-16, mrp-7, C41D11.10, hmit-1.3, F44E7.7, T04F3.1, eol-1, zipt-2.1, vha-20, T11F9.22, abf-2, best-18, cah-4, lips-16, exc-14, E04F6.4, R02F2.8, inx-5,
C39E9.7, T28C12.2, gst-13, nac-2, hda-5, vsra-1, clh-4, vha-11, F44B9.10, F13H6.4, F44D12.2, vha-15, nhx-9, Y2H9A.6, F36F2.7, ZK688.10, twk-36, Y52E8A.6, vha-12, pals-33, kcc-1, chpf-2, Y7A9A.1, vha-14, Y87G2A.16,
spex-2, Y73B6BL.31, C49G7.14, B0507.8, C49C3.10, Y25C1A.2, C50A2.3, R12C12.9, ent-7, lips-15, B0454.6, Y15E3A.4, F11A5.9, ZK6.6, C05D12.1, K06A4.10, nas-8, pgp-12, ugt-41, T08B1.4, his-40, gst-36, xdh-1, vha-13, his-38,
F49C12.6, pho-4, F11C7.7, ceh-37, inx-12, C35A11.4, alh-10, Y11D7A.3, mfsd-8.1, mfsd-8.5, T24A6.20, vha-10, anp-1, Y46G5A.20, F27C8.2, Y105C5B.5, sulp-8, F44A2.5, mfsc-1, srv-1, K10D3.6, T19D12.10, F58G11.4, exc-15, H23N18.6,
ugt-8, Y55B1BL.1, F32D8.7, twk-34, F41E7.2, ugt-36, R01E6.5, Y39D8A.1, T19D7.7, W03G1.8, suex-2, F46C8.1, sra-33, T22F3.7, H12I13.6, ZK1240.3, spex-3, F32H5.4, K11D9.3, mxt-1, K03H6.1, inx-13, T28H11.8, gcp-2.3, F41D3.9,
T19A6.4, pdxk-1, sulp-4, Y51B9A.6, mca-2, B0554.5, Y39B6A.30

Identifier: WBbt:0005775
Parent terms: is a extracellular component; part of excretory cell
